# PMC3145766-pone.0022856.s007.xlsx-Down-reg-overrep-bp-BINGO-Unnamed 24

Organism: Homo sapiens
Source: Enrichr library Rummagene signatures
Set type: gene sets mined from supplementary tables of open-access papers
Resource: https://rummagene.com/

Labelled down (11):
ADGRG5 AIG1 AIMP2 AMMECR1 DDOST GLIPR1L1 LCLAT1 RASL12 SLC35G1 TMEM177 WWP1

Study: PMC3145766
